Shewanella baltica OS223: curated Gene Ontology annotations
Source: UniProt-GOA
Evidence codes: ISS sequence or structural similarity

glycerol metabolic process (biological process, GO:0006071)
- glpK (Glycerol kinase): involved in, ISS

glycerol kinase activity (molecular function, GO:0004370)
- glpK: enables, ISS

protein homodimerization activity (molecular function, GO:0042803)
- hemF (Oxygen-dependent coproporphyrinogen-III oxidase): enables, ISS

transaldolase activity (molecular function, GO:0004801)
- tal (Transaldolase): enables, ISS
